microRNA set: Rai1
Species: Mus musculus
Database: miEAA, miRTarBase mature

microRNAs (12):
mmu-miR-297b-3p, mmu-miR-466a-3p, mmu-miR-466d-3p, mmu-miR-466e-3p, mmu-miR-466f-3p, mmu-miR-466n-3p, mmu-miR-467f, mmu-miR-467g, mmu-miR-468-3p, mmu-miR-669f-3p, mmu-miR-669m-3p, mmu-miR-679-5p
